myofibrillar myopathy 5
Homo sapiens, Rat Genome Database disease ontology annotations

A myofibrillar myopathy that has material basis in heterozygous mutation in the FLNC gene on chromosome 7q32.

Identifier: DOID:0080096
Synonyms: filamin C-related myofibrillar myopathy; filaminopathy; filaminopathy, autosomal dominant; MFM5; MFM, filamin C-related
Parent terms: is a autosomal dominant disease; is a myofibrillar myopathy
Evidence codes: EXP inferred from experiment; IAGP association of genotype and phenotype; ISS sequence or structural similarity

Genes annotated directly (4):
- FLNB-AS1 (FLNB antisense RNA 1): IAGP from ClinVar PMID:25741868; IAGP from ClinVar PMID:28492532
- FLNB (filamin B): IAGP from ClinVar; IAGP from ClinVar PMID:16752402; IAGP from ClinVar PMID:17576681; 2 more
- FLNC (filamin C): EXP from CTD; IAGP from ClinVar; IAGP from OMIM; 18 more
- FLNC-AS1 (FLNC antisense RNA 1): IAGP from ClinVar PMID:25741868; IAGP from ClinVar PMID:27908349; IAGP from ClinVar PMID:28492532
